Organism: Canis lupus familiaris
Source: Gene Ontology annotations
Aspect: molecular function
Evidence codes: IBA biological aspect of ancestor; IEA electronic annotation

Genes annotated directly (1):
- HYKK (hydroxylysine kinase): enables, IBA; IEA

Further genes annotated to more specific terms (1):
ALDH18A1

GO term: amino acid kinase activity
Catalysis of the transfer of a phosphate group, usually from ATP, to an amino acid substrate.
Identifier: GO:0019202
Parent terms: is a kinase activity
Child terms with annotated genes: glutamate 5-kinase activity (1); hydroxylysine kinase activity (1)
